occipital lobe
Homo sapiens, Harmonizome dataset TISSUES Experimental Tissue Protein Expression Evidence Scores

This lobe is located at the back of the head and is involved in vision and reading. (BRENDA Tissue and Enzyme Source Ontology, BTO_0000293)

Set type: tissue
Association: protein-tissue associations by integrating evidence from experimental studies
Measurement: association by data aggregation

Genes (647):
TSPYL1, ACTB, CKB, PTGIR, CST3, EEF1A2, EEF1A1, NRGN, NDRG2, FTH1, ARF3, RPL21, MEG3, ATP1A3, NEFL, HSP90AB1, COX6A1, GFAP, MBP, RPL10, PSAP, HSPA8, RPL4, TPI1, FOXC1,
TMSB4XP4, ARL6IP1, STXBP1, KIF5A, UBC, H1-4, UBB, ATP1B2, GDI1, ALDOC, APLP1, TUBA4A, SLC35B2, CLU, ATP5F1D, ATP5F1B, PRNP, RPL32, PLP1, EEF2, S100B, PCDH9, GBX2, GABARAPL3, PTMAP7,
SLC22A17, DPYSL2, MRFAP1, PTGDS, ENO2, RPL41, MAP1B, C1orf56, NDUFS3, SEPTIN7, SEPTIN3, SPOCK2, MLLT11, SOX9, SOX4, ATP6V1A, ST13, HPCAL4, CSRP1, MAPRE3, ATP6V1F, SCG3, SLC6A1, LCE1D, SEPTIN4,
INHBB, NHP2, DNAJC6, NRN1, RNF157, ATP6V1B2, NUCLEOLIN, GUK1, HBA2, AHNAK, NDUFS5, NDUFS7, ATP9A, CLTA, SRI, SRSF5, NDRG4, GOLGA7, PTMS, RAD23A, CRYAB, LDHA, LDHB, CFL2, CFL1,
CAMKV, COX4I1, UQCRC1, RETSAT, NDRG3, CLTC, CUTA, CACNB3, YWHAZ, SNAP25, ATN1, TOB1, ATP1B1, RPL27A, FABP7, PGAM1, GABRA1, GRIA2, EML6, OLFM1, RPL13A, NSMF, RAB3A, CHGB, PNISR,
WASF3, PLEKHB1, VAMP2, RPL39, RPL34, RPL35, ATF4, GPI, B3GALT2, INA, BSG, SARS1, TSC22D1, COXFA4, EIF5, PSIP1, COA3, MOAP1, EIF4G2, VAMP1, AP3D1, CLPTM1, RUNDC3A, MAP7D1, GABBR2,
CAPNS1, QKI, SLC25A3, RTN4, RTN3, PCDHB6, GLUD2, PDIA3, MUC2, SPMIP2, PGAM4, PPP1R9B, NANOS1, PRICKLE1, SRP14, PNMA1, MDH1, RPLP2, RPLP0, PHF24, PJA2, UNC13A, NUP210L, LMO3, MARCHF6,
NME7, VSTM2A, NF1, USF2, SLIRP, DYNC1H1, DDN, MTSS2, MDH2, MADD, TMEM59L, ARL8A, NNAT, PPP2R2C, HNRNPDL, RPS4X, SLC25A6, SLC25A4, KIF5B, KIF5C, USP48, TPRG1L, RPS7, RPS5, RPS3,
RPS2, VDAC1, RPS9, RPS8, HSP90AA1, TSPAN7, CNTN1, RPS11, FIBP, SYT11, ATP6V1G2, RTL8C, GPM6A, GPM6B, RPS27A, TAF10, DYNLRB1, ST6GALNAC6, NCDN, BHLHE41, LY6E, CYC1, SCAMP5, RPSA, RPL29,
LDB1, TPT1, CADM3, SATB1, APLP2, STUB1, PRRC2B, CLDN11, FKBP8, SPTAN1, EIF4B, PI4KA, RPL10A, BLCAP, MYO5A, MT3, ALDOA, PEA15, SPCS2, RPL28, RPL26, TRIM37, SLC1A2, CNIH2, STX1B,
DPP7, GOT2, GOT1, STMN1, STMN3, TECR, DUSP7, DUSP3, CNP, SUMO3, HTRA1, TMOD2, AAK1, PARK7, AP2M1, AGT, MAL, ARF1, CLIP3, PAK1, TMSB4XP8, PTP4A2, PA2G4, POLR2E, ZIC3,
MIR1244-1, CDK5, PRKCB, PRKCZ, RPL15, DHCR24, RAB11A, SULT4A1, IFITM2, FEZ1, ATP6AP1, RBBP4, PPP2R5B, PCDHB14, RPS16, RPS15, RPS18, RRAGA, PTPRS, BRSK1, PTPRN, EIF4A2, PCDHB13, COX6B1, RPL11,
RPL13, GABARAPL2, CLSTN1, CLSTN3, ATP2B2, IDS, ID2, ELOB, MON1A, SEPTIN11, AP3B2, PTN, NGRN, HIVEP2, PGRMC1, DDX17, H2AC21, PCSK1N, GABARAPL1, ATP5PB, RPL18, RPL19, MORF4L2, NSF, F8A2,
BTBD8, SYVN1, PPP2R1A, MIF, ADAR, SLC9A6, C12orf57, PRRT2, PCBP1, TRIR, BPHL, SPARCL1, ZNF358, GAPDH, NAA50, MAPK9, RAB5C, TMEM130, CLDND1, RABAC1, RPS26, RPS27, RPS24, RPS25, RPS23,
RPS20, RPS28, RPS29, TMBIM6, KIF3C, TMSB4X, SNX32, SOD1, RPL37A, TF, HNRNPL, MAP2, MAP4, MAPT, AARS1, SIRPA, TRAPPC1, SST, DYNLL1, DYNLL2, EGR1, DNASE1L1, WBP2, SNCB, DDX24,
BAP1, NREP, PEBP1, CBX6, FIS1, QDPR, HSPA1A, LAPTM4A, AQP4, RACK1, BSCL2, SV2A, SV2B, ARNT2, MT2A, DKK3, TUBB, SYN1, UBE2L3, ZC3H13, GRIN1, EDF1, RTBDN, PGK1, PCMT1,
SLAIN1, HNRNPK, HIPK2, SERINC3, CNTNAP1, OAZ1, RPL8, RPL9, RPL6, RPL5, SCD, ACO2, ITM2C, CAMK2A, ITM2B, GRINA, KRTAP2-2, RPL18A, PPT1, SHANK1, GABBR1, NLGN2, XRCC6, FTL, CYFIP2,
KLHDC3, CPLX2, BEX3, ADGRL1, FAIM2, COX5A, TRMT112, PDXK, RTN1, MAP1A, ENO1, NR1D1, CALM2, CALM1, PTPN11, ATP5F1C, PSMB4, BEX2, BEX1, SNAP91, SLC17A7, RPL12, MTCH1, SYT1, SYT4,
SYT5, SYP, ODAD4, HPCA, NKX6-2, TUBA1A, PDP1, UBA1, PHF23, GLUL, NRCAM, USP11, RHBDD2, KLC2, NUDC, CNBP, BASP1, YWHAH, YWHAB, YWHAG, YWHAE, LRRC4, PLD3, CTSD, HNRNPA1,
MOBP, CALR, CYP2D6, PFN2, THRA, FLRT2, TLE5, MOG, RGS4, TMEM242, DDA1, CKMT1B, SMARCC2, SLC38A2, VSNL1, UBA52, HNRNPA0, PPIA, PAIP2, NPR3, GRM3, NR2F1, NABP2, MAST3, RNASE1,
CNTN2, RPL37, RPL31, DGKZ, GADD45GIP1, ENC1, ANK2, NDUFB9, NDUFB8, KANSL1, CDK5R1, RHOB, GPRC5B, FOXG1, SLC35E3, KIF1A, KIF1B, CACNG7, SLC25A23, NEFM, NEFH, EIF4EBP2, CLASP2, IQSEC1, GPRASP1,
GIT1, SPARC, DBNDD2, CIRBP, CSNK2B, P4HB, ABCA2, RPH3A, B3GNT6, PLEKHM2, ROGDI, NAPB, NAPA, LARP6, PMS2P1, BRI3BP, IFI6, RPS3A, LGI3, SGTB, CRIP2, WSB2, SPP1, CA11, PNRC2,
CAMSAP2, IL6ST, TNFSF4, PEG3, MAP2K1, TCEAL4, LUZP6, ATP2A2, GAP43, RETREG2, ATP1A2, ATP1A1, MLF2, RAC1, VCP, TUBG1, NPTX1, MTURN, RASSF2, GNAO1, B2M, ERMN, ATP5PD, CPE, ARHGAP45,
HSPB1, DMTN, PRPF8, TMSB10, NAP1L2, NAP1L3, NAP1L5, CANX, ANKRD36, AK1, TBCB, USP22, DDX5, TTYH2, TTYH1, RFPL1, APP, SBDS, BRD2, AKIRIN1, SRRM2, PKD1, PRKACG, H3-3B, ATP6V0A1,
ATP5F1A, MARCKS, SPTBN1, APOD, APOE, PREPL, CHN1, AMER2, PAQR8, AP1S2, CELSR2, PTPN5, BTF3, CCNI, DLG4, GABRG2, ENHO, EIF3A, CBR1, ANXA6, HEPACAM, CAMK2N1, GATM, GNB1, SS18L2,
UCHL1, RAB7A, PRKAR1A, MAPK8IP3, ZNF532, PURA, GSK3A, KCNJ10, MRFAP1L1, PKM, ATP6V0C, LAMP1, EIF3C, BCAS1, BNIP3L, PIK3R1, NCAM1, REEP2, ARL6IP5, MAPK8IP1, MAPK8IP2, HNRNPUL2
